Potato virus Y strain Hungarian: curated Gene Ontology annotations
Source: UniProt-GOA
Evidence codes: ISS sequence or structural similarity

host cell cytoplasm (cellular component, GO:0030430)
- Q02963 (Genome polyprotein): located in, ISS

host cell cytoplasmic vesicle (cellular component, GO:0044161)
- Q02963: located in, ISS

host cell nucleus (cellular component, GO:0042025)
- Q02963: located in, ISS
